# ZNF491 (zinc finger protein 491)

Organism: Homo sapiens
Source: TransmiR v3, ChIP-seq

Level 1: binding at a predicted promoter (2):
- hsa-mir-12136
- hsa-mir-8089
